Phenotype: Anti-Ku antibody positivity
Species: Homo sapiens
Database: Human Phenotype Ontology gene annotations
Description: The presence of autoantibodies (immunoglobulins) in the blood circulation that react against Ku.
Identifier: HP:0034088
Parent terms: is a Autoimmune antibody positivity

Genes with this phenotype in their diseases (1):
- FLNA (filamin A): Melnick-Needles syndrome (OMIM:309350, 1/1)
